microRNA set: positive regulation of monoatomic ion transport (GO:0043270)
Species: Homo sapiens
Database: miEAA, GO Annotations indirect mature

microRNAs (1):
hsa-miR-107
